# glucosylceramidase activity

Organism: Canis lupus familiaris
Source: Gene Ontology annotations
Aspect: molecular function
Evidence codes: IBA biological aspect of ancestor; IEA electronic annotation

Catalysis of the reaction: D-glucosyl-N-acylsphingosine + H2O = D-glucose + N-acylsphingosine.

Genes annotated directly (4):
- GBA1 (glucosylceramidase beta 1): enables, IEA; IBA
- GBA2 (glucosylceramidase beta 2): enables, IEA
- GBA3 (glucosylceramidase beta 3): enables, IEA
- LCTL (lactase like): enables, IEA

Identifier: GO:0004348
Parent terms: is a glycosylceramidase activity
